microRNA set: insulin-like growth factor I binding (GO:0031994)
Species: Mus musculus
Database: miEAA, GO Annotations indirect mature

microRNAs (54):
- mmu-miR-409-5p
- mmu-miR-1190
- mmu-miR-129-5p
- mmu-miR-149-5p
- mmu-miR-466d-5p
- mmu-miR-214-3p
- mmu-miR-362-3p
- mmu-miR-16-5p
- mmu-miR-377-3p
- mmu-miR-329-3p
- mmu-miR-15b-5p
- mmu-miR-1907
- mmu-miR-677-5p
- mmu-miR-223-3p
- mmu-miR-410-3p
- mmu-miR-148b-3p
- mmu-miR-466i-5p
- mmu-miR-342-3p
- mmu-miR-466l-3p
- mmu-miR-19b-3p
- mmu-miR-24-3p
- mmu-miR-497a-5p
- mmu-miR-883a-5p
- mmu-miR-143-3p
- mmu-miR-541-5p
- mmu-miR-1a-3p
- mmu-miR-296-3p
- mmu-miR-5098
- mmu-miR-195a-5p
- mmu-miR-152-3p
- mmu-miR-96-3p
- mmu-miR-7b-5p
- mmu-let-7b-5p
- mmu-miR-322-5p
- mmu-miR-1906
- mmu-miR-761
- mmu-miR-466k
- mmu-miR-30e-5p
- mmu-miR-298-5p
- mmu-miR-344e-3p
- mmu-miR-758-3p
- mmu-miR-15a-5p
- mmu-miR-148a-3p
- mmu-miR-34b-5p
- mmu-miR-324-3p
- mmu-miR-297a-5p
- mmu-miR-133a-3p
- mmu-miR-466l-5p
- mmu-miR-340-5p
- mmu-miR-1960
- mmu-miR-136-5p
- mmu-miR-1968-5p
- mmu-miR-344d-3p
- mmu-miR-1894-5p
